Organism: Homo sapiens
Source: Harmonizome dataset Rummagene Transcription Factor Associations 2026
Set type: transcription factor
Association: gene-transcription factor associations from automated text-mining of biomedical literature
Measurement: association by text-mining

Genes (23):
CLDN1, CMTM8, DUSP6, EMX2, FABP5, FGFR1, FGFR2, FGFR3, GREB1, KRAS, MLLT3, MNX1, MSX1, MSX2, NRIP1, OLIG2, PAX7, RARA, RARB, RARG, SPRY2, TBXT, YAP1

Gene list: PMC11883246-develop-152-204591-s1.pdf-4-MSX2_MSX2
Study: PMC11883246
